Organism: Homo sapiens
Source: ChEA3 tissue library, liver
Content: genes co-expressed with the factor in samples of this tissue

Co-expressed genes (300):
USP51, ZNF730, AFF2, IGF2BP1, CACHD1, ZRANB3, SKP2, SOS1, NAP1L4P1, ZNF614, SCML2, SLC39A10, ZNF737, SNX6P1, RAVER2, ZNF93, ZNF518B, IGF2BP2, DPY19L3, GPC3, AFP, BCL11A, ZNF738, SLC25A36, ZMYM3,
SF3B1, HOOK3, ZNF607, N4BP2, SCAF8, TRIM24, CCNJ, MEX3C, ZNF391, MTF2, PLXNC1, HIC2, KDM5B, ZNF625, NAALAD2, TUT4, KDM3B, STX3, VN1R51P, SETP12, NSUN7, FLRT3, SMARCAD1, NRIP1, LAMA1,
MIER3, ERMP1, ZIK1, CASK, CPAP, SPART, LHFPL2, CEP350, COL4A5, HNRNPDL, YTHDC1, RP11-615I2.3, SP3, MANBA, CTPS2, FAM220CP, KDM6A, IWS1, ELF2, MAGED4B, PWWP3B, HEPH, SALL4, B4GALT6, PIKFYVE,
SMARCA5, ZSCAN12, TRIM6, GPBP1, AC078899.3, ZNF826P, RCBTB1, PKDCC, FAR1, RP11-599B13.9, IGSF3, ZBTB34, BNIP3P17, ZBTB40, USP46, IHH, LIG3, COL4A6, PLEKHH1, SRSF12, MAGED1, VPS13A, MYO9A, GAS2L1P2, TTC3,
TIA1, IGLL1, TSPYL3, ZNF286A, FLRT2, ZNF761, TRIM71, SMARCA1, DNMT3A, ZNF431, SUCO, SYT6, RPS3A, RPS6KA3, MOSPD1, ZNF204P, NFYA, CNTRL, HNRNPA1P27, UBE2Q2, SLC9A6, CTSV, TET1, TCERG1, ROBO2,
DYRK1A, NEU1, ENTPD4, PRPF39, SSXP10, GRIP1, TYRO3, GRK3, CYMP, KPNA3, OCLN, MYSM1, NT5C2, GATA5, VPREB1, SLC1A3, ZNF223, RBBP8P1, ATP2B1, SPINK2, PI4KAP2, RP11-325O24.5, RBM39, FGF16, RPL15P4,
ZNF418, MIB1, CBX5, RP11-255H23.2, ANKRD17, HS6ST2, AK4, USP34, ASXL1, ZNF160, FRAS1, RANBP2, OOSP2, UCP1, ZNF211, CREB3L2, ZFX, ZNF660, ZNF43, KCNQ5, SLC7A6, REEP1, ZNF626, GFPT1, RPL6P29,
AC010731.6, CRYGD, NCBP3, DDX52, HMGCR, MGA, RAB3D, TCAF1, ZNF124, PRR14L, THOC5, MAP3K15, CYTL1, SVOPL, LRRC1, RP11-525E9.1, ZNF649, AC254944.1, MSH6, ZNF549, VANGL2, TMEM164, ZNF154, HFM1, PARM1,
RP11-420K14.1, HIPK1, ZNF792, CNOT11, CAND1, MORF4L2, FLVCR1, SESN3, MOB3B, SPINT1, MACROH2A1, NRAS, ZNF84, LEMD3, BCORL1, S100A13, UTRN, CDK6, MYO3A, RPRM, INPP5F, PTPN13, ARID3B, ARID3A, RBM5,
GOLM1, PAPSS1, RP11-366M4.14, HNRNPA1, RP11-655M14.4, DCAF7, LY75, MAGED2, SLC7A6OS, OFD1, DHX15, SPINK1, MEP1A, ESRP1, NR6A1, CCDC136, RFX6, KIDINS220, MS4A18, APLP2, F2RL1, ZNF28, CAPN14, ZNF445, CDX2,
IGDCC4, ZNF134, OR2L8, ADAM22, HDAC2, PRPF40A, SENP6, RABGAP1, INTS6L, PPP1R9A, TPR, DNASE1, MARCKS, ZNF671, ZFP28, IGSF1, ZNF468, GGA2, FAM135A, ZNF551, BEX4, POLR2B, NKTR, SKA1, OTX2,
ZNF280C, SEC31A, SETP11, PLEKHA8, KDM5C, ZNF419, AFF1, POU4F3, NCAPD2P1, NSD1, IGF2BP3, LIN28B, EFNB2, SACK1F, MATR3, NSMAF, SCMH1, LL0XNC01-131B10.2, RSRC2, SMIM10L2A, SINHCAF, HSF5, CDS1, ZGRF1, FNBP1L

Transcription factor: ZNF711 (ZFX family zinc finger ZNF711)
